# GOBP_NEGATIVE_REGULATION_OF_MEIOTIC_NUCLEAR_DIVISION

Organism: Mus musculus
Source: MSigDB 2026.2.Mm, GO biological process

negative regulation of meiotic nuclear division

Members (13):
- Dmrt1 (doublesex and mab-3 related transcription factor 1)
- Fbxo43 (F-box protein 43)
- Fbxo5 (F-box protein 5)
- Hormad1 (HORMA domain containing 1)
- Hormad2 (HORMA domain containing 2)
- Lif (leukemia inhibitory factor)
- Nanos2 (nanos C2HC-type zinc finger 2)
- Osm (oncostatin M)
- Rad1 (RAD1 checkpoint DNA exonuclease)
- Rps6ka2 (ribosomal protein S6 kinase A2)
- Trip13 (thyroid hormone receptor interactor 13)
- Zfy2 (zinc finger protein 2, Y-linked)
- Zwint (ZW10 interactor)

Exact source: GO:0045835
